# intracellular potassium ion homeostasis

Organism: Xenopus tropicalis
Source: Gene Ontology annotations
Aspect: biological process
Evidence codes: IBA biological aspect of ancestor

A homeostatic process involved in the maintenance of a steady state level of potassium ions within a cell.

Genes annotated directly: involved in, IBA (9):
atp1a2, atp12al, atp1a3, atp4b, atp1b1, atp1a1, atp1b3, atp4a, atp1b2

Identifier: GO:0030007
Synonyms: cellular potassium ion homeostasis
Parent terms: is a intracellular monoatomic cation homeostasis; is a potassium ion homeostasis
